hypertrophic cardiomyopathy 26
Drosophila melanogaster, Alliance of Genome Resources disease annotations

A familial hypertrophic cardiomyopathy that has material basis in heterozygous mutation in the FLNC gene on chromosome 7q32.

Identifier: DOID:0110327
Synonyms: CMH26; familial hypertrophic cardiomyopathy 26
Parent terms: is a familial hypertrophic cardiomyopathy; is a restrictive cardiomyopathy
Evidence codes: IEA electronic annotation

Associated genes (1):
- cher (cheerio): implicated via orthology, IEA based on FLNC (Hsa)
